# PMC7422677 F8

Organism: Homo sapiens
Source: Enrichr library PFOCR Pathways 2023
Set type: genes read from a pathway figure of a published paper
Resource: https://pfocr.wikipathways.org/

Genes (9):
- ZNF331 (zinc finger protein 331)
- FAS (Fas cell surface death receptor)
- IL2 (interleukin 2)
- STAT4 (signal transducer and activator of transcription 4)
- TH (tyrosine hydroxylase)
- LCK (LCK proto-oncogene, Src family tyrosine kinase)
- ALK (ALK receptor tyrosine kinase)
- FYN (FYN proto-oncogene, Src family tyrosine kinase)
- LORICRIN (loricrin cornified envelope precursor protein)

Study: PMC7422677
